ATP6V0E2
Homo sapiens, miEAA, miRTarBase mature

microRNAs (10):
hsa-miR-6863, hsa-miR-4305, hsa-miR-513a-3p, hsa-miR-3942-3p, hsa-miR-30a-3p, hsa-miR-1250-3p, hsa-miR-3606-3p, hsa-miR-513c-3p, hsa-miR-30e-3p, hsa-miR-30d-3p
